# Dysequilibrium syndrome

Organism: Homo sapiens
Source: Orphanet rare diseases and associated genes

Dysequilibrium syndrome (DES) is a non-progressive cerebellar disorder characterized by ataxia associated with an intellectual disability, delayed ambulation and cerebellar hypoplasia.

Associated genes (5):
- ATP8A2 (ATPase phospholipid transporting 8A2): disease-causing germline mutation(s), PMID:22892528
- CA8 (carbonic anhydrase 8 (inactive)): disease-causing germline mutation(s), PMID:21812104
- TUBB2B (tubulin beta 2B class IIb): disease-causing germline mutation(s), PMID:28013290
- VLDLR (very low density lipoprotein receptor): disease-causing germline mutation(s), PMID:21885617
- WDR81 (WD repeat domain 81): disease-causing germline mutation(s), PMID:21885617

Identifier: ORPHA:1766
Parent terms: is a Autosomal recessive congenital cerebellar ataxia; is a Rare syndromic intellectual disability without multiple congenital anomalies/dysmorphic syndrome
